Organism: Homo sapiens
Source: Harmonizome dataset DisGeNET Gene-Disease Associations
Set type: disease
Association: gene-disease associations curated from genetic association studies
Measurement: genetic association by data aggregation from genome-wide association and other genetic association studies

Genes (8):
ARSB, COL5A1, GNAS, GNPTAB, GSN, IDUA, SH3TC2, TTR

Gene set: Constrictive Median Neuropathy
Injury to the median nerve caused by its entrapment at the wrist as it traverses through the carpal tunnel. Clinically, constrictive median neuropathy is characterized by pain, paresthesia, and weakness in the median nerve distribution of the hand. (Human Phenotype Ontology, HP_0012185)
Link: https://www.disgenet.org/browser/0/1/0/C4023009
